Disease: amelogenesis imperfecta type 4
Species: Rattus norvegicus
Database: Rat Genome Database disease ontology annotations
Description: An amelogenesis imperfecta which can has material basis in mutation in the DLX3 gene.
Identifier: DOID:0110053
Synonyms: AI4; AIHHT; Amelogenesis Imperfecta, Hypomaturation-Hypoplastic Type, with Taurodontism; amelogenesis imperfecta type IV; HYPOMATURATION-HYPOPLASTIC AMELOGENESIS IMPERFECTA WITH TAURODONTISM
Parent terms: is a autosomal dominant disease; is a amelogenesis imperfecta
Evidence codes: ISO sequence orthology

Genes annotated directly (1):
- Dlx3 (distal-less homeobox 3): ISO from CTD; ISO from OMIM; ISO from ClinVar PMID:17950683
